Disease: congenital muscular dystrophy-dystroglycanopathy type A8
Species: Homo sapiens
Database: Rat Genome Database disease ontology annotations
Description: A congenital muscular dystrophy-dystroglycanopathy type A that has material basis in homozygous or compound heterozygous mutation in POMGNT2 on 3p22.1.
Identifier: DOID:0111231
Synonyms: Congenital muscular dystrophy-dystroglycanopathy with brain and eye anomalies, type A8; MDDGA8; Muscular Dystrophy-Dystroglycanopathy (congenital with brain and eye anomalies), Type A, 8; WALKER-WARBURG SYNDROME, GTDC2-RELATED; Walker-Warburg syndrome or muscle-eye-brain disease GTDC2-related
Parent terms: is a congenital muscular dystrophy-dystroglycanopathy type A
Evidence codes: IAGP association of genotype and phenotype

Genes annotated directly (1):
- POMGNT2 (protein O-linked mannose N-acetylglucosaminyltransferase 2 (beta 1,4-)): IAGP from ClinVar; IAGP from OMIM; IAGP from ClinVar PMID:22958903; 4 more
